Organism: Homo sapiens
Source: ChEA3 tissue library, cervix
Content: genes co-expressed with the factor in samples of this tissue

Co-expressed genes (300):
MAF1, CYC1, LSM4, PFDN6, MCAT, TIMM44, MRM3, EXOSC4, RAB34, PTGES2, ELP5, ZMYND19, MRPL23, CCNE1, ALKBH2, CDC34, PUF60, TIMM22, DDX49, TIMM13, TUSC2, MRPS12, UROD, TOR2A, GFUS,
PIH1D1, STX10, TMED1, MAGEA6, PES1, ITPA, RPP25, DMAC1, IRF2BP1, GCAT, RPL23, ROM1, MRPS26, YDJC, MRPL12, SENP3, SAC3D1, DXO, EDF1, RPS19BP1, AAAS, SLC10A3, BORCS6, FKBPL, PDXP,
DPH2, RPS8, NDUFS3, AUP1, INO80B, JTB, MPV17L2, MYDGF, EMC6, RPUSD1, MTFP1, IMP4, FIZ1, IFRD2, CCDC137, SPR, SLC25A38, RRP9, MRPL34, FZD9, FRAT2, RPUSD2, TRIP6, AC004967.7, EPOP,
PEX5, MRPL54, TMUB1, MRPL17, SLC39A1, PRR22, TEAD4, FLOT1, RHBDD2, S100P, FAM222A, CBX8, CITED4, FBXL15, COA4, H2AX, DCXR, UBALD1, FAM174C, HSBP1L1, TARBP2, TMEM147, USP39, YRDC, MAD2L2,
PQBP1, HTRA2, PRMT1, ATG4D, TUFM, TSR3, YIF1A, CBX4, ZIC2, CUTA, SDHAF1, HSD17B10, RPL19, MRPS34, ERI3, DNAJA3, PYCR1, NDUFAF3, AURKAIP1, NFKBIL1, MRPL38, C19orf73, TIMM29, C1QBP, MCRS1,
SDF2L1, MLST8, ECE2, PTDSS2, CDC25A, B4GALT2, UBE2M, WDR46, THAP7, RING1, RPL8, MRPL43, UBE2J2, RNF187, SCYL1, CTU2, QRICH1, ADAT3, NME3, BOLA1, UTP14A, DDT, AXIN1, NSMF, PHF23,
KCTD2, BYSL, NDUFB10, NDUFA11, MRPL2, DOHH, BLOC1S4, ENDOG, PRDM12, DCAF15, DUS3L, COPE, HYAL3, SSNA1, NOC4L, SLC25A22, SCAND1, BCL2L12, FXR2, WDR18, RPL36A, SHARPIN, RHBDL1, SNRPA, NTMT1,
CLIC3, PGP, PTPMT1, NDUFAF8, REPIN1, AC145212.2, PIERCE1, EXOSC5, MLF2, TEX264, COMTD1, TMEM9, GAGE1, STRA13, PSMC3, SAT2, RANBP1, PACSIN3, HPDL, INTS15, SELENOM, TOE1, MCIDAS, ECSIT, NCBP2AS2,
DALRD3, FKBP2, LY6E, MRPS18A, ABHD8, PIP4P1, BBC3, HOXC9, RPLP2, SSR4, NME1, CCNO, PDF, SNRNP70, ERP29, MRPS21, KLHDC3, PDCD2L, GET3, TST, DNLZ, SIX2, NAA38, GADD45GIP1, PSMG3,
SLC25A39, PYGO2, BBLN, NRARP, UBL7, PEX14, SLC52A2, SARS2, WBP1, DYNC2I2, RANBP3, ERAL1, HRAS, C19orf53, ZNF598, HAUS7, RNASEK, APRT, ECHS1, UBL4A, ADRM1, PUSL1, DLX2, PCBD1, ST6GALNAC4,
AKT1S1, TRIM28, ZIC5, EFNA4, TRABD, C1QTNF12, NR2F6, MPND, SLC61A1, SLC2A4RG, INO80E, IDH3B, HPS6, MRPS24, THOC6, MRPS7, MKRN2, MRPL28, NTHL1, TSPAN4, SFXN4, PNKD, SPOUT1, PEBP1, AIMP2,
TSEN34, CCDC107, ADM5, PHF5A, PLPPR2, PRDX2, TBL2, METRN, UBTF, TIMM17B, SNU13, ERF, ABCD1, TMEM115, GPR137, PNPLA2, ZNF48, C8orf82, GPS1, SHMT2, RHOV, MRPL4, METTL26, DDX54, GRINA

Transcription factor: ATF4 (activating transcription factor 4)
